# postsynaptic membrane assembly

Organism: Mus musculus
Source: Gene Ontology annotations
Aspect: biological process
Evidence codes: IBA biological aspect of ancestor; IDA direct assay; IEA electronic annotation; IMP mutant phenotype; ISO sequence orthology

The aggregation, arrangement and bonding together of a set of components to form a postsynaptic membrane, a specialized area of membrane facing the presynaptic membrane on the tip of the nerve ending and separated from it by a minute cleft (the synaptic cleft).

Genes annotated directly (7):
- Nlgn1 (neuroligin 1): involved in, IDA PMID:12796785; IDA PMID:15620359
- Nrxn1 (neurexin I): involved in, IDA PMID:21424692; IDA PMID:15620359
- Nlgn3 (neuroligin 3): involved in, IMP (occurs in pyramidal neuron; occurs in hippocampal neuron) PMID:21642956; IBA
- Lrp4 (low density lipoprotein receptor-related protein 4): involved in, IMP (occurs in neuromuscular junction) PMID:22038977
- Ephb2 (Eph receptor B2): involved in, ISO; IEA
- Nlgn2 (neuroligin 2): involved in, IDA PMID:15620359
- Nrxn2 (neurexin II): involved in, IDA PMID:21424692

Further genes annotated to more specific terms (2):
Cdh2, Magi2

Identifier: GO:0097104
Synonyms: post-synaptic membrane assembly
Parent terms: is a postsynaptic membrane organization; is a membrane assembly; part of postsynapse assembly
Child terms with annotated genes: neuroligin clustering involved in postsynaptic membrane assembly (4)
